Set: G31916IQ
Species: Homo sapiens
Database: Enrichr library GlyGen Glycosylated Proteins 2022
Set type: proteins carrying a glycan
Resource: https://www.glygen.org/

Genes (61):
ELL2 PROM1 TF FGB SERPINA6 AFP PAEP LAMP2 AHSG LTF RPN2 MAN2A1 ITIH4 APOB MET BGN ADAMDEC1 COL12A1 HP CSN1S1 FBN1 F2 APOD TNN LAMP1
GPNMB FGG ACE2 MMP9 PIP PTGDS PLXNB2 CFH AZGP1 RCN3 APOM TNC THBS1 PON1 VWF APOH HPX GYPA KIAA0232 ITGA5 DSG2 POSTN SERPINA1 RELN MAN2B2
JCHAIN CP DCN HAVCR2 PIGR HYOU1 CDH2 FN1 ASPN MPZ KLK3
